gigo
Homo sapiens, Harmonizome dataset GeneRIF Biological Term Annotations

Set type: biological term
Association: gene-biological term associations from literature-supported statements describing functions of genes
Measurement: association by literature curation

Genes (16):
- CCND3 (cyclin D3)
- PTK2 (protein tyrosine kinase 2)
- GPLD1 (glycosylphosphatidylinositol specific phospholipase D1)
- DRD3 (dopamine receptor D3)
- GORAB (golgin, RAB6 interacting)
- CCL23 (C-C motif chemokine ligand 23)
- MAPK1 (mitogen-activated protein kinase 1)
- CCNB1 (cyclin B1)
- PRKCD (protein kinase C delta)
- PTGS2 (prostaglandin-endoperoxide synthase 2)
- CCL15 (C-C motif chemokine ligand 15)
- GNAO1 (G protein subunit alpha o1)
- MAPK3 (mitogen-activated protein kinase 3)
- SRC (SRC proto-oncogene, non-receptor tyrosine kinase)
- ALOX5 (arachidonate 5-lipoxygenase)
- GNAI1 (G protein subunit alpha i1)
